Relations of Homo sapiens ZBTB9 in MSigDB transcription factor motif sets, through Pathway Commons

ZBTB9 has its expression controlled by CEBPA; CUX1; EBF2; ELK1; ETS2; FOXO1; FOXO4; HSF1; KAT2B; MAZ; NFIL3; NR3C1; OR5I1; PAX4; POU1F1; POU3F2; RELA; RREB1; SP3; SREBF1; STAT3; TEF; TFCP2; TP53; VDR.
ZBTB9 has its expression controlled by VSX1.